ELL2 (elongation factor for RNA polymerase II 2) (part 2 of 4)
Homo sapiens, TFLink, small- and large-scale evidence

Targets, continued:
MRPL47, KIFC2, LYPLAL1, SH3YL1, CDH24, AFG3L2, WNK1, ASTN2, CACTIN, IPO4, TAFAZZIN, GBF1, SH2B2, B3GALT6, PPP1R21, MZF1, NOC2L, XRCC3, TMED5, MCOLN1, THAP10, CSNK1A1, NDUFAF8, C20orf203, SMYD3,
SLC39A1, IZUMO1, CD248, PIN4, DHRS3, ANKRD11, NTN1, TM4SF4, SFXN4, ABRAXAS2, ETHE1, ABCF1, P4HA1, BCS1L, TRMU, HCST, ADRM1, TAF8, DSC2, NGLY1, TM9SF2, TSN, CNGA1, KLHL36, BCL2L13,
SRP19, TET2, EXOC6B, RAB11FIP5, RBM4, OTUD5, ADAMTS10, NFKBIA, CRK, CD151, GDF5, EDEM2, MAP3K12, EIF2B1, RAB21, AHCYL1, LRRC40, CNIH3, SUV39H2, F7, STXBP5, ENAH, SLC39A3, KIAA0513, PTPN1,
CKAP5, CCZ1B, F2R, PTPRA, FRAS1, ALG10B, FBXW4, HEXIM2, SPTY2D1, ARF6, TMTC2, NRDE2, CECR2, PFDN6, DIAPH2, CD209, PFN3, JMJD7, CCDC32, DUSP6, DIAPH3, TPP2, MRPL39, AKIRIN2, SAR1A,
PTPN23, SHFL, NHLRC2, LRRC14, PIPOX, CEP44, CNTRL, CRLS1, GAL, ALG13, IMMT, EGR4, INTS10, RDH5, NRSN2, MT-ND6, HPF1, ECT2, ADAMTS6, MAP2K5, CABP1, KMT5C, UBN2, ZNF385A, EXOC1,
TFAP2C, KPNB1, UBE2V1, COQ4, NDUFB1, SPARC, NFXL1, DPH6, LYPLA1, GIN1, GNPTAB, RPA2, FGF1, P4HTM, ADGRG1, MTIF3, SLC16A3, RBPJL, ST3GAL2, AOPEP, GPANK1, MRPL53, CYC1, UBIAD1, CAST,
EPOR, KIF5B, PDRG1, ZNF343, PKNOX1, RAB40C, BRD2, TRAPPC9, C2CD2, GNB5, CFAP54, LCTL, RNF149, CIRSR, ZNF687, ZBTB12, EVI5L, ANKHD1, TRIM9, ZNF783, CAMK2N1, TNRC18, PKD2, SLC25A36, USP24,
SASH1, SMC5, LRIG3, DYNLT2B, ITGA6, PKIB, TCF25, GPR37, SLC35F4, ARFIP2, CCDC138, NSG2, DDX20, RNF32, TIGD5, B3GAT3, ASAH1, KYAT3, WDR73, TNC, CYTH2, ZNF138, NUDT16L1, HUS1, TAF1A,
SLC22A5, MED16, NUP155, NACA, URB1, EDC3, LRP6, PER3, KHDC1, ATP5MJ, PPP2R1A, GON4L, RNF227, PSMD13, MRPS18C, GCN1, CPPED1, UBE2R2, TBPL1, DPY19L1, FAM185A, TSPAN9, TMEM69, LRRC49, NINJ1,
BHLHE40, NBEAL2, KIAA0040, TECR, LRFN4, NPTN, CT62, USP8, NUP153, SF3A1, KGD4, MRS2, APLP2, ANXA2R, ASXL2, ZNF641, BRD7, KCNMB4, KIF23, CRIM1, DUS1L, EGR1, VANGL2, MTX2, LMBR1L,
PPP1R15A, STK32A, BRCA1, FARS2, C17orf67, COA1, RASGRF2, PRORP, VPS39, ZNF25, C1orf232, TBC1D22A, SLC9A8, RCOR2, ZNF212, BMS1, ATG16L1, PDGFRA, SHOC2, ACYP2, NEURL1, DLEU1, TXNDC11, LRRCC1, ATAD2B,
PRPF38B, THOC5, MAPDA, PSMD5, CELF3, C6orf118, PPP4R3A, NRL, YTHDF1, RPL34, RO60, COMMD3-BMI1, ERCC6L2, CCDC22, IFIH1, TCEA1, ZNF646, UBA3, ARMH3, ARL2, AFTPH, FBXO21, LRRC43, SPNS1, USP10,
KRT80, LRRFIP1, TMEM74B, SLC10A7, PYROXD2, MED15, OBI1, RCAN2, CSTF2, ITGB1BP1, ANKRD18A, RPN1, FOXO1, NACC2, ING5, TTC31, ZDHHC7, COBLL1, CWC27, BTBD2, RAP2A, ATF5, CZIB, C20orf204, NDUFA7,
XPA, BIRC3, IST1, TMEM223, MAP3K5, IDS, OSTC, RRAGD, PPM1B, CEP126, ARRDC2, DCTN3, NUP107, NFKBIE, CCDC149, RNPC3, MARCHF4, AZIN1, PRH1, PACRG, HDAC4, GLYR1, ARVCF, C5orf22, WDR62,
AMH, QDPR, DNAAF9, UPF1, TP53BP1, SH2B1, AAGAB, SIGMAR1, IRF3, ATF7, WDR11, RGMB, BRINP1, DOCK8, PLCD1, LSM8, LMNB1, IRF2BP1, SUPT7L, IL4I1, SCIN, TCF3, LCMT1, TMEM219, RASAL1,
MBNL1, NEXN, TEAD3, OSBP2, CRTC2, SNX27, TRAM2, CNKSR1, VGLL3, BORCS8, SUSD5, COG6, SNAPC1, TMEM192, FANK1, TM4SF19, VTA1, PSMB5, ELMO2, CCDC33, MAP3K13, KLHL35, ARPC2, TRIB3, DDX54,
NIN, TRIM13, MBTD1, ARTN, DCUN1D4, DCLRE1A, UQCRH, TTYH3, EVPL, KHDC4, SYNJ2BP-COX16, ADAM12, HS6ST1, APPL2, RUSC2, TCTA, TRIB1, GPR161, PRRG4, GPLD1, TET1, GALNT2, PTGES, KSR2, SERP1,
TRAV8-3, HYLS1, MTNAP1, CRY2, NLRP1, PCDH9, BAG1, DNAH7, RPP14, IGSF11, IFITM1, FBXL5, VPS4A, CYB5D1, P2RX1, PEBP4, CCDC142, ZNF615, RBM28, MC1R, AP5Z1, REEP5, SGO2, GGT1, SNCAIP,
CTSV, ZNF675, SEPTIN5, NR1D2, SETD7, ZNF282, KIF2C, RPH3AL, EIF4H, RNF126, PPP3CC, SH3BP1, YEATS4, SRSF1, INSRR, SRSF7, FA2H, BCORL1, DOHH, ACBD6, TOMM7, FOXL2NB, LGALS3BP, STEAP4, RNF216,
GNL2, ZNF764, GAS1, RALGDS, KARS1, CRTAC1, SERTAD2, TBC1D8, PABPC1L, PLCH1, EIF3L, HSPA13, SYNJ2BP, GGACT, ANKRD13D, PRC1, GLIPR1, GALNT5, CCDC6, TUBE1, PSME4, NUDCD1, SPATA7, DNAH14, SLC22A15,
TNFAIP2, PMVK, GOPC, RCN1, CC2D2B, KIF1B, EXTL2, ELAPOR2, NKX2-1, SMIM14, DPH7, RSPH3, SMPD2, DGKE, GMPS, SLC29A3, NEIL3, HDAC9, ZNF780B, LMNTD1, TIGD1, GPAA1, INO80E, TFB2M, ARMC9,
LEFTY1, DNAJC5, MRPL43, EOLA1, ARID1A, VMA12, RASD2, SERPINB1, SGPP1, WDR38, CPED1, FAM161B, PPM1K, PCLO, FEM1A, TRIP13, NLK, KRT24, IL20, CCDC150, ALKBH1, STYX, SMIM20, H3-3A, FBXO11,
TSC22D3, ATP10D, PIAS3, PNKD, PPP1R26, ADAMTS1, VGLL2, CTDSPL2, ADAMTS15, IL17RD, SEPTIN10, NDEL1, FAM107B, UROD, R3HCC1, SPC25, ADGRG3, DEPP1, THAP2, FLVCR1, PARP9, RPLP0, MXRA7, FOXN2, TOM1L1,
MAP4, TRMT112, HPS4, VPS35, GTF2A2, TMEM35B, SRP9, CAMSAP1, TMC4, TUBB4B, PRELID3B, NARF, SPAG16, CEMIP2, RPS13, TMEM203, TCTN1, AK2, THTPA, RARA, HYOU1, POLE2, HAX1, HMGN3, DCAF7,
FBXW11, PLCB3, PXMP2, MRPS18A, NUCKS1, FZD2, SLC39A11, SPHK1, FANCB, VPS18, DNAJC16, AP2A2, TTC23, RBM14, FOSL2, PI4K2A, QNG1, GPKOW, BLOC1S5-TXNDC5, TRGV2, MAPKAPK3, AP1M1, NR2C1, TYK2, SLC6A4,
LDLRAD3, NUDT3, CLSTN1, RCL1, TRIM16L, TIAM1, CTNS, BRD3OS, PRDX1, GOLGA3, RNF141, GAK, POLR3H, INKA2, ZYX, THAP12, ADAMTS8, SLC2A10, NMT1, NOC3L, OS9, CNOT6, TIMCC, GEN1, TRAF2,
POLR1H, IRAK1, DIP2A, S1PR2, IL12B, MSH3, ZBTB2, ANTXR1, FAM220A, MYH14, UHRF2, PPP5D1P, PALS1, YARS2, NAA25, BCL9, TMEM63B, ZNF341, STEAP1B, FRMD3, MFSD6L, NHEJ1, STARD5, NFASC, MOSPD3,
ATP11B, KNTC1, HNRNPAB, RIOK2, SLC35E4, MATCAP2, SNF8, TSLIG3A, IMP3, ACCS, GALNT12, TYMS, MLF1, EFNA3, CNPY4, GAR1, SLC20A1, COX5B, HLA-A, GNB4, CFAP77, ABHD14A, RPL38, HOXC10, CDK11B,
KRIT1, DYNLT3, NIBAN1, SEMA3B, CKS2, ATL2, SUPT6H, PCF11, KBTBD4, IKZF2, LOC102723971, RHOC, PMM2, MAPK9, HAT1, BRD3, RELT, MRPL35, SNX6, UBQLN1, TREX1, TRAV41, KRT10-AS1, FBXO22, SLC66A1,
SLAIN1, TNFRSF18, MAD2L1BP, TNFRSF10B, GLTP, ADD1, LHB, HSPE1, EHMT2, FOXM1, NPAS2, NUCB1, SLC18B1, ZSWIM1, KCNH1, H2AC4, IFNAR2, TRIM25, GRAMD4, ITM2B, HIKESHI, HSD17B14, NDUFAF2, SQLE, CHDH,
SARS2, AGL, KAT6B, AP3B2, CARHSP1, ARL14, ID3, TMEM266, TRAPPC6A, SLC25A39, TMEM187, CCNB2, RGS5, YBX2, AFG1L, SLC37A1, ADGRA3, PON3, GDF6, REST, PROKR1, WDR35, METTL16, MBTPS2, MRPS28,
MOV10L1, ORMDL1, ATM, CIC, SUMO2, EPHB3, CCDC28A-AS1, TMC6, DEPDC1B, GUCD1, TMEM108, CARMIL1, ZNF8, ATP8B4, TSPAN14, MOGS, TRPM6, COX20, TMEM129, CRBN, AKIP1, AFF1, AK4, RWDD4, SYCP2,
ZNF189, ZNF839, CCR5, EEF1D, XPNPEP1, BTBD6, TUBA4A, WDR54, KCND1, RIT1, MEIOC, CDC27, CTNNB1, CCDC69, SMARCC1, TRIM66, EED, CHPF, HYKK, PLEK2, CLSTN3, MED6, VASH1, TMEM117, TOP2A,
KCNK2, CTSA, CNGB1, NECAB2, DIPK1A, UBE3D, KCNH2, SRRD, FBXO33, FBL, TNNT1, C21orf91, CD274, ALDH5A1, BANF1, MOSPD1, PHOSPHO1, DLGAP3, HGS, FILIP1L, CUL5, FGFR2, DGLUCY, EMD, BAG4,
DLL1, CCT7, GPATCH11, ZNF766, ADAMTS9, NCOA7, MIEN1, ATXN3, DLST, ATG10, DIO3, ZDHHC16, PTPN13, MAP2K7, MADD, FHIP2A, UVSSA, TCERG1, IDNK, AKR1B15, IRS2, CPLANE2, LONP2, SEC24A, ITPRIP,
NUDT9, PHKB, KDM5D, VSTM2L, EMC6, SHMT2, ODC1, CAMTA2, BRK1, LYST, MCOLN2, UNC50, GCFC2, GDI1, CYB5R5, EIF4ENIF1, ZNF749, FBN1, MDN1, RBFOX2, AIPL1, AEBP2, ZNF446, PPP4R2, ERCC1,
KDM2A, GORAB, P3H3, ARHGAP10, RAET1L, NCK1, NFS1, TDRD9, SH3GL2, GLIPR1L1, PPP5C, COL4A5, MGAT4A, SMC1A, LARP1, FAM117A, GPD1, LMTK2, MCRS1, ACTN4, ISL1, PDE3A, SIRAL1, ARF1, HAL,
IDH3A, EXOC3, NEDD4, CRKL, HEATR5B, ATP7B, OAZ1, RELA, ZNF264, ATF7IP2, BLTP3A, CYB5R3, AGBL2, H2BC15, TBX6, RAB36, HNRNPD, IL18, NFX1, SGTB, DOCK7, ZFAND5, ERGIC1, DTNB, MMD2,
KLHL41, DCAF10, RAD23B, SAMD5, KCNJ4, ZNF333, MYL12B, TENT5A, PARD6A, TM2D1, ZNF329, NHSL1, TTC22, COX14, NXT2, GYS1, TEAD2, FAM89B, MT-ND1, MACROD1, MCU, CHRNE, PSMB4, ZNF513, TSC2,
PBX4, ASS1, INTS11, RBM34, SOCS3, SLC71A1, RXYLT1, TOP3B, ZNF24, SCAF4, ICAM5, ARHGAP45, LRRC8A, ARHGEF39, NTHL1, AKT1S1, SNRNP70, RHOQ, ACTN1, TXN2, HOXB5, H2BC9, CENPE, MAD2L2, PRSS35,
MYLIP, SUDS3, ENPP3, DZANK1, CACNA1I, SRRM5, RFC2, ALG14, SEMA3D, MEIS1, B4GALT4, ARHGDIA, COMMD4, NR2F2, EMP3, SLC16A9, TSR1, APOL6, C9orf85, PKN2, SLURP2, XRN1, HSD17B11, AKT2, EPS15,
FOXC1, PHF12, FKBP3, VASN, SMARCA4, FLVCR2, ACTR2, CIITA, TMEM143, TMEM95, BCCIP, DCUN1D1, ETFRF1, QKI, UBALD2, RAB17, TRIQK, FBRSL1, SLX4, FCF1, LBR, BOD1L1, ERP44, CENPC, PIGO,
CCHCR1, KRT86, POU2F2, TBCA, PCCB, MAP3K10, PTPRO, CDKN2B, SCYL1, INSIG1, SFSWAP, TUBGCP3, DBN1, POLL, DDX1, ATPAF1, GTSE1, SCAF1, UBE2Q2, GSTK1, RAB2A, ZNF579, COG4, PITPNA, LAMB4,
EMC8, CENPF, COG3, WASHC2C, PARP10, TMEM217, MTBP, SYCP2L, UXT, USP21, ANAPC11, EEF1E1-BLOC1S5, DCAF16, CCDC106, STMN3, FADS1, SNX3, INKA1, EEIG2, SRP72, SMIM24, TM6SF2, HMBOX1, ATMIN, GMPR2,
E2F7, SCYL3, CCDC71, ZC3HAV1, THSD8, ATG4D, SP1, H2AX, ZFP91-CNTF, BUB1, NBPF3, SMG6, CAV1, SPATA24, STK38, ACTR5, FAM120B, UHRF1, DENND11, ZKSCAN7, BMAL1, MOCS2, NOM1, GARIN5A, RNF181,
TNPO2, MAPK7, STAU2, TBC1D10C, ZC3H8, TP53RK, JADE3, GTF3C3, DMXL2, HNRNPU, VCPIP1, DYNLT4, RNF121, NSUN4, KCTD13, CACNA1F, RNASEH2C, LYRM9, TTBK1, SLC4A3, AP1S2, ARL8B, CDC5L, TICRR, SLC7A6OS,
PPIP5K2, FASTKD4, LZIC, CTCF, ACAD9, PLD2, ZCWPW2, ZNF44, ADARB2, RPS5, COPZ1, SIVA1, SVIL, DNAH12, BICRA, HAP1, EFHB, GDF15, FRYL, OGA, JTB, EXOC7, MBOAT7, ST3GAL5, TANC1,
SPTLC2, RND2, BAMBI, RASL11A, TOR2A, MDH1B, LSM10, LMO1, HAPLN3, INTS3, PRKAB1, UNC13B, RHBDD3, PYGO2, RAD51C, CLPP, CXorf58, HES7, ZSCAN5A, PDZK1IP1, UBA6, ADNP, KLC1, BET1, SLC12A7,
REXO1, FBXL13, KCNH3, USP25, SMAD7, PARN, ATF1, MAP3K15, COQ2, CLHC1, AKR7A2, HPS3, FAIM, PLA2G15, SLC16A13, EPHA2, ATG4B, LRRFIP2, GLRX2, POGLUT3, THOC3, SYN2, RPGRIP1L, TUBGCP2, THOC6,
MTERF4, SPRED2, PPP1R37, FOXJ1, PRAF2, SYT7, CHCHD4, RABGGTB, TMEM64, PPP6R2, KRT10, BMP1, ANXA9, EPB41L2, SNAP47, B3GALNT2, MITD1, PPP2R1B, CGB2, SLC25A18, WDR1, CAPN1, LDOC1, SOS1, CHCHD10,
HOXD10, ACTR1B, PTPN6, KRT15, KLRC4, MTRES1, SETD5, BLMH, ZCWPW1, HINT2, PSMC2, SPART, TARS3, GSDMD, TMPO, TEKTIP1, TYSND1, FHOD1, THAP8, MAPK8IP2, FIBCD1, EEIG1, SACK1A, CEP72, CRNKL1,
ARHGAP11A, RANBP6, TSPAN16, CD44, ZBTB42, IRX3, COX6A1, SPRYD4, SIX5, TASOR, GPATCH3, ZNF536, PPP2R5C, INTS8, PFDN5, PLEKHG4B, RNF40, PRDX3, TSPAN33, ERCC4, MTHFD1L, PEAK1, FAM13C, ARC, PI3,
PLEKHN1, NUP93, NCOR2, ANGPTL2, SZRD1, MXD1, ZNF566, LRRC4C, FAHD2A, TTC32, KDM6B, SGMS1, ARHGEF2, KRR1, CCNYL1, ZNF346, NKIRAS2, ZMYND12, ACP3, SMARCA5, KIF15, PPP1R12B, TSC1, CDKL4, WDR13,
PHLDB1, ZMYM5, SAMHD1, CCDC8, NEURL2, PEX26, SVEP1, OSBPL5, SPAAR, P2RX6, CD58, PDE4D, RPS6KA1, SAV1, USP31, ZMYM3, CNBP, WIPI1, CAPG, SGSH, ANTKMT, EEF2, SETD9, KATNBL1, WWP1,
CAB39, DERPC, RPS6KC1, NCKAP1, GPR180, CCDC15, MECR, MPC2, PCDH7, AUTS2, ATAD3A, MAP2, LRRC37B, GFI1B, NDUFC1, TRIM4, MED23, SRSF6, ZNF706, HOMER1, B3GNT4, LDB3, B9D1, GJB3, GK,
RPP21, UBE3C, WDR55, MAP1S, FYB1, PCGF5, TFB1M, CSGALNACT2, TRPV2, ELF1, RNF31, NBR1, PDLIM1, ZFP62, URGCP, CRYBG2, CSPP1, RNF111, PITX3, IMMP2L, ZNF432, TEX10, DACT3, RNF7, SAMTOR,
POLR2J, SLC50A1, AGRN, MRPL1, NKX2-5, DPP4, GPT2, SCN8A, ZBED3, NDUFS4, TTC39A, RPRML, NR4A1, GCA, ATP13A3, PXN, KCTD17, NUAK2, HTR5A, MAP4K5, FREY1, GALK2, HPS1, FMC1, DONSON,
VMA22, FBLN7, CPNE2, FAM111A, NRXN2, CACNA1S, BANK1, AIG1, ACYP1, RNF144B, PRSS21, MYO1D, BMERB1, RPS10, PET117, SH2D2A, HARBI1, EMP2, IL23A, MOB1A, CHD6, CTU1, TMEM150A, XKR5, ZBTB43,
TEX22, GALNS, PLD3, XIAP, RNMT, SNED1, OARD1, ZMAT3, DNAJC25-GNG10, TMEM51, BSCL2, POLD4, MPHOSPH8, AKR1A1, SAFB2, TFDP2, SSB, HACE1, HEBP1, ZNF699, CEACAM8, SLC7A5, MAP4K2, RIPK4, CD8A,
SDHB, ZBTB32, ANO8, FBF1, CFAP52, CNTN4, SH2D4A, CXXC1, ZNF16, ACTRT3, SART3, FDX1, GVQW3, DDI2, OR51D1, DPCD, ATP6V0A2, ZFPM2, CIB1, BPNT1, RPL8, GLIS1, DRD1, SLC4A1, UBE3B,
ZNF544, INHBA, NTN4, EOLA2, CIPC, PPP1R13B, RSBN1, TMPPE, LSM14B, AQP11, CPLANE1, SLC29A4, NOB1, RBBP7, COA8, ANP32E, FRAT1, GPI, PLA2G4A, SYNPO, ABHD14B, EFCAB7, STUM, PPIL3, KMO,
CCDC92, SMIM7, COPG1, BMP4, TMEM67, FGD4, BAHCC1, CENPV, MT-ND3, RUVBL2, DAXX, SLC31A2, SUPT16H, HADH, XPO4, B3GAT1, COL12A1, NFKBIB, CBL, CHCHD5, TFDP1, ZNF219, ANKRD36B, METTL23, METTL27,
NPHP1, SPAST, MLEC, GIGYF2, NUDT22, PPM1N, IFTAP, KCTD8, DYNC2I2, NECTIN2, SYS1, ANXA2, RIOK1, ZBTB24, MIA2, C3orf18, OLA1, ARMC8, POGZ, FZD9, DCTN1, BICD1, SMIM10, KLRC4-KLRK1, TVP23B,
GOT1, PHOSPHO2, OXTR, NPTX1, SCN9A, ZUP1, STXBP5L, GK5, MAP4K1, ACP2, IQGAP1, TTC9B, ARL16, VAMP7, TLR6, GPATCH2L, ZNF226, CCDC38, TCP1, ZNF404, MYOCD, ITGA2B, GORASP2, VTCN1, CD80,
SGCE, SMAGP, SIPA1, BEND2, TICAM1, PHAF1, UTP6, ZEB2, LY6K, AP3M2, NMRK1, XKR9, BIRC7, CST3, SHPK, SOX30, TACO1, POLR3B, PBXIP1, YTHDC1, CHAMP1, BTBD3, NAPEPLD, TMEM42, NUDT13,
SLC35E3, PPIA, SYBU, NOTCH1, PAK6, BCL7C, S100A3, TUB, EIF3G, SLC4A4, GALNT7, COL4A6, MBD2, PTF1A, PARP2, BCL2L11, PRUNE2, IFT70A, PAX6, ADAP2, GTF2E1, GFRA2, TRIM5, UNC5B, CEP192,
COL6A2, RPUSD3, STRADA, NOTUM, SUV39H1, SKIL, MCEE, MICOS10, TP53, RPL5, RHBDD2, SDCBP, RETREG2, UBR5, MUTYH, PIK3CB, CHD8, RNF11, CDAN1, KLHDC8B, EEF1AKMT3, RPS17, ITFG2, USP22, CELSR3,
ABCD3, KCNQ1, MCIDAS, RPL18, MYOM3, NOP58, DYNC2I1, TRPV3, AUP1, PPFIA4, REL, NUP133, HMGCR, KLHDC2, METTL13, PHF10, TOR1B, TIMM8B, SCAMP4, RAD51D, C1R, RNASEK-C17orf49, ZNF337, METTL1, MMP14,
CUEDC1, DGAT1, FN3K, ROGDI, PTH1R, GATD1, SLC9D1, SHROOM1, GCDH, TBC1D22B, ATP23, GTF2IRD2B, FNTA, RPS28, EEFSEC, CLMB, WDR17, RPL13, PTPN18, RUNDC1, ZNF585B, ITM2C, ENDOV, MRPS24, TIMM17A,
BZW2, SDCBP2, CRAT, RABIF, WDR89, OSCP1, ZFR, NBEA, CHAC1, SMAD6, CENPK, SLIRP, MAF, NT5M, PRRT1, CENPN, ADGRL2, REEP3, ZNF410, MTMR2, LRIG1, ZBTB25, SNIP1, PYCR2, HIVEP2,
ZFAND2A, ZNF587B, DDX31, WDR25, C1orf50, BROX, TRAF6, DDA1, PTGFRN, ADAMTSL5, DHX15, SEPTIN11, RBM45, RAPH1, CHUK, BMPER, SKP1, CRYBG1, PSEN2, DHX36, ZBED8, ARMC2, ZDHHC13, ZNF160, N4BP2,
MGAT2, SRSF11, SENP1, XPO7, AUH, NHLRC3, HSPBAP1, DNAJB11, FBXO7, RC3H2, BIVM, PIP4K2C, ADPGK, BLOC1S4, SREBF1, PRMT9, DHX33, THG1L, DIDO1, NAA30, VPS52, DENND3, NCAM1, MORN5, SLC25A3,
PAG1, ZFP28, BRD8, AXDND1, SAMD4B, GALM, SUFU, NID1, EIF1AX, CALD1, REM1, COMMD2, CRAMP1, TMBIM4, DCAF4, SLC2A14, YIPF1, CEP170B, C14orf119, MINDY2, ZNF850, DDX10, PFKFB1, SLC16A6, ATXN2L,
TNFAIP1, ADCK5, CLTB, RAB7A, UBL4A, PSMB7, SETDB2, DDIAS, RABL2A, FOXP1, SEC23IP, BUD23, MTHFD1, TBC1D5, NT5C1A, GPR62, DAPK1, ACO2, C18orf21, TIMM29, GMDS, LNX1, CDKN1A, GALNT10, HMGXB3,
SDK1, ENO1, ADGRB1, SVBP, DNAJB5, LATS2, TMEM59, MTERF1, PLPP7, PLP2, EXOSC1, COX17, NPC1, SGK1, CDC50A, MIGA2, RRM2B, ZNF490, MYSM1, BKGD, CFAP97, ABHD15, SFXN1, SERPINE1, SSBP2,
DLX1, GRWD1, KLHL18, TERF1, PPAN, LAMP1, IFI6, ARID4B, ECE2, TRMT9B, ZFC3H1, RNF34, DCAKD, ZNRF2, RNF13, DBI, CFAP298, PALM2AKAP2, CCSER2, AGO1, RAB30, GSTO2, RING1, GNS, WDR70,
PGPEP1, KBTBD7, TFR2, ADCY4, KLHL24, EMB, ZNF557, PIEZO1, INTS9, PFDN4, KCNJ6, CRACDL, MEF2C, TMEM238, RB1, TTC21B, IL6R, USP3, YWHAG, ITPKC, KIF26A, TES, STIMATE-MUSTN1, FHIP1A, TSNAXIP1,
SLC14A1, WDR91, NCOA1, UBTD2, PRPS1, RSRP1, MYOT, TMEM231, RFESD, CIBAR1, ZBTB21, KRT8, DHX32, THBS4, AARSD1, GLI4, COLGALT1, TPX2, ADAMTS14, C19orf33, PHTF2, INSM2, PDK1, TBP, CNPPD1,
GBX2, SLF1, GRPEL2, SLPI, NR4A2, STMND1, CLDN15, MANBA, AFMID, VRK3, NUDT6, SMCHD1, UBE2A, CYBA, C6orf132, PHF20, CYREN, YDJC, MXD3, CERKL, SOAT1, SEC62, PLS1, NT5DC3, PTPN21,
AKAP1, RANBP2, SNX7, GSTP1, HEATR6, ATF6, SPATA2, RPS12, STIP1, LRP3, REXO4, CLBA1, LPXN, NDUFA13, ZNF263, ATG3, MTRNR2L1, TMEM101, CT83, SF3A3, RPGR, LAMTOR4, RPSA, FUBP1, DERL2,
PPP4R3B, SORT1, DMPK, ABCA3, PABPC1, UQCC2, SYNGAP1, KIAA0319L, PSMA1, PRDM16, VPS37B, FARP2, TYW1B, MCM10, NCAPH, NR1D1, ZNF362, TTL, CIRBP, TGFB1, NFIC, PDP2, GALNT14, SLC2A6, TAS1R3,
WBP2, FBXL9P, ITCH, ST7L, ROCK2, MICALL1, ANXA7, SGSM1, GPRC5A, NAA15, DTNA, ZFYVE1, EFR3A, SF3B4, ZNF92, ATIC, CDC20B, TMEM135, VAMP8, CTDP1, TTC39B, GPR155, GRHL1, MYLK, RPS19,
PDCD2L, KCNN2, ZNF488, RNF14, MAMDC4, NDUFS6, ARIH2, NUDT18, NDUFB8, EFNA5, CPVL, YY1AP1, TTC39C, LRIF1, CALR, STK4, UBXN6, APIP, NAXD, TCF12, TTC4, TMEM116, MISFA, TDRD3, OSBPL6,
RBL1, COX7C, RASD1, FAM182B, B4GALNT4, OTOP2, ALG1, UFSP1, SMTN, BOLL, WASF3, STK11IP, UBL7, ZNF770, ARID5B, ETFB, SH3BP5L, NTPCR, MAGOH, TBL2, TTC9, MRPL33, PABPC4, MORN3, DNAJC2,
KLC2, INTS12, DLG4, CHD1L, CENPO, PRMT3, ABHD10, TNNC2, DLG2, DNAJC3, OXR1, CPTP, EBAG9, RBBP9, HERC1, CRELD2, DOCK9, GSTM4, C9orf40, TCF19, HSD17B4, AK1, CDIN1, POT1, SLC26A6,
LRRC42, PSMD11, CDK1, ZSCAN9, CLP1, SUMO1, NDUFS2, YRDC, FGFR1OP2, HAPSTR1, OR13G1, MED28, CYB5R4, BORA, DNAJC27, NCOR1, COX16, AVPI1, MAFA, RPL12, MT1E, MT1X, TNFRSF10A, FYCO1, BAG6,
ADPRHL1, CEP164, IL11, CROCC, COMMD6, RAD1, DNAAF2, E4F1, SYN3, ADGRF3, RAB11B, C5orf67, RBM7, AFAP1L1, CNOT10, ACTG1, LANCL2, ACTR1A, SEMA3C, PFKFB2, SAP30, ELMO3, CDC25B, CASTOR3P, BRSK2,
DYNLL1, APAF1, ZNF804A, TXNL4B, R3HCC1L, IRF2BP2, TDRD7, UPF3B, SPHK2, PCGF6, STAT5B, ERCC6L, FAM120AOS, MUC15, RNH1, NUMB, TENT5C, CALM2, TOMM20L, PDSS2, C6orf52, PHACTR4, ENTPD5, CHST12, ZWILCH,
NIPAL4, ACSS3, PLIN2, PIGY, ZNF316, LZTS3, LGALS8, TRAPPC3, EFTUD2, EHD2, MAML3, SEC11A, MDH2, GSPT1, RAF1, GPRC5B, FOSL1, AMBRA1, HAS2, CCNL2, NECTIN1, FAM193B, SLC6A8, SINHCAF, ENOX1,
IL12A, THBS3, IGFLR1, DYRK1B, CCDC126, NUSAP1, MED4, LDHB, SUZ12, FAM241A, DNAAF11, NEURL3, CDKAL1, MYO19, TGOLN2, DMXL1, TWNK, MRPL51, BBS9, TBXAS1, IMMP1L, PIGB, CBY1, BIRC5, MIDEAS,
POU6F1, KANK3, CTH, TMEM37, TRBJ2-4, DLD, DDX18, TPM4, MAP2K3, COX7A2, LMAN2L, HECA, TAS1R1, ST20, ADCK1, TBCD, AZIN2, ZBED6, PRR12, NDUFA10, SCP2, ANP32A, PCNX4, SRCAP, RPL29,
ATP5MF, FECH, COL13A1, TEAD1, CDK9, PAF1, FUNDC1, CHORDC1, FAM110D, FBXL3, EIF1, BTBD1, STRN4, ZNF688, BANP, MS4A6E, CARINH, SLC35B2, GTPBP2, ENTPD6, PHB2, MYG1, TPK1, OSMR, ECD,
VSIG8, SEZ6L2, CFL1, TOP6BL, RXFP4, MRPL2, SLCO2A1, PCOLCE, MED13L, SRSF8, BLOC1S2, COG5, NIT1, FHL1, ECHDC1, CCDC42, AIP, NUPR1, ZFP1, MSX1, CSMD3, AHNAK, DYNLT1, ST3GAL3, ACER3,
SLC17A5, NCBP3, PEDS1-UBE2V1, RPL23, EXT2, IGDCC4, FZD7, RAB4B, TAB3, RIC1, NCAPG, UTP11, BCR, SPTBN1, STK3, MPZL1, KCNC1, TOR1AIP1, PPP2CA, MRNIP, NDUFB7, MMS22L, ANKRD2, ZNF165, CCT2,
MRPS18B, TMEM8B, DENND6B, GMCL1, PGRMC1, EIF2A, CALM1, MAP3K7, ZNF768, CWC25, POC1A, TRMT61B, FOS, FAM131B, PMS1, PTPN4, CLU, ZDHHC3, PAK4, DPH3, TMEM221, PAICS, TCHP, GLUL, SPTAN1,
SF3A2, TMEM25, CFAP70, IFT140, FBXO42, DZIP1L, PUF60, ESR1, COASY, MLXIP, HOXA5, MAU2, NCEH1, BNIP1, TMCO6, NUP160, BTN2A2, SETD6, SMURF2, WHRN, SAP30BP, FCRL4, SLC12A5, PSMC3IP, RPL41,
GULP1, ANKRD34A, HERC5, ARL15, CNTD1, MFGE8, SELENOP, IGF2BP2, FBXO34, RAD51AP1, RSF1, INAFM1, ZBTB4, PLXNB1, RPL36, ATXN1L, ABCC4, IL10RB, D2HGDH, TJP2, FBXO24, ADGB, FAM47E, CRB2, NME7,
NXNL2, NAA60, SLC67A1, LRCH3, PAK1IP1, RSAD1, GNAS, PLB1, PARK7, PLIN4, ZSCAN23, PATL1, SFTPA2, PJA2, DMGDH, GATD3B, LIFR, EIF2S3, CDC40, GNAQ, SAXO2, MTUS1, TEX2, DNM2, MAEA,
TUFM, ESYT2, CALU, OTUD4, TCFL5, OPA1, ZNF784, ELOVL7, CREB3L4, UPK3BL1, TLN2, SKIC2, ZNF689, GPR137C, PLA2G12A, TCF7L2, RPL39, FAM217B, RUBCNL, ITGA7, FERMT2, YTHDC2, FBXO31, BSND, EIF3D,
GASK1B, TTC27, RUNX1T1, IVD, ETV1, ELL3, SELENOF, ZNF26, CAPZA1, CEP350, FAM9B, EEF1G, NKRF, SLC35E1, RNPS1, BAZ2A, P4HB, QTRT1, LARP1B, CDC14A, ZNF714, SOHLH2, CERS6, KDM8, ADARB1,
DIPK2A, NPDC1, COX7A1, ZDHHC23, IL6, CEBPZOS, ZNHIT3, ADO, YKT6, PDE11A, HOOK2, DLG1, AARS2, IFI35, NUP98, FXYD7, SLC9B2, ARID4A, SEC14L5, CYTH1, NIF3L1, ARSK, DNAJB9, HSD17B1, RBM41,
RPS27L, GPR148, PIM2, XYLB, CFAP58, ANKRD54, CUL3, FRAT2, ATP1A1, CDH22, ANKRD7, ZAR1L, SLC38A1, SRSF10, CCDC12, NT5C3A, BLTP2, KDM4D, TSC22D4, SMG1, THNSL1, SYS1-DBNDD2, ZNF607, SLCO3A1, TSEN15,
NPPB, MDP1, HSP90AB1, MTREX, UBA5, VPS35L, TMEM158, PRUNE1, CEP68, ZNF577, SMARCD3, TMEM128, MRPL19, SLC28A3, RAN, DZIP3, RHOBTB3, TMSB10, SLF2, ABI1, SCAMP3, NXPH4, DTNBP1, GLO1, PNMA1,
INCA1, UNC13A, NDUFC2, NSD3, TRMT2A, OCIAD1, RAD50, DNAJC13, LHX5, CLIC3, PER2, TLR5, ZNF496, P4HA3, ZEB1, UBE2F-SCLY, MAB21L3, FAM228B, TXNDC9, C5AR1, ELOVL4, UQCRC1, ZACN, LOC730098, MNS1,
RTCB, EHBP1L1, INCENP, UBR7, DRC7, SPAG4, TMEM161B, STOX1, NEURL1B, DEFB1, DRC3, MEAK7, NDUFAF7, ZC3H11A, DOCK10, DRD2, LRRC71, RPS6KB2, COPRS, NAMPT, KLHL17, TP53TG5, WIPI2, ZW10, PPM1H,
ECEL1, NKAIN2, CHFR, BNIP3, CHIT1, ART5, RRP8, SMIM30, ZNF653, TLN1, USH1G, LOXL3, EDN2, NDUFS7, RAD54B, SORL1, ZNF473, TARBP2, SAT1, SYT8, SHC4, MORF4L2, ACAD8, SMIM5, ZNF205,
RANBP9, RBBP5, ANKRD39, CADM1, DFFB, ZFP91, RIPK2, TMEM220, ZNF451, PRRC2C, TSPAN6, PDCL3, AVPR1A, SLFNL1, WSB2, THOC7, FKBPL, DORIP1, PALD1, EXOG, GEMIN4, NIFK, MIOS, SLC43A1, HEG1,
FAM13A, PHYH, UQCR10, GLYCTK, CAMK4, FBXL19, CMTM7, FIP1L1, UXS1, SCGB3A1, ABTB2, CTBS, ADCY1, SLC17A3, ATG2B, GCHFR, MRPS21, SELENOS, HS2ST1, ZDHHC5, TRA2A, CALCOCO1, MYO1C, IFT27, CLN8,
STARD4, LFNG, ROR1, ATP5MC1, C19orf25, NAGA, C10orf55, SLCO1A2, SH2D4B, ULK2, ALG9, ZBTB18, FOXP4, NEGR1, TBC1D13, METTL18, PUS7L, ZNF133, TJAP1, KATNAL1, PSMG4, CTBP1, CLPX, AGAP2, DUT,
SARNP, PPID, STX11, EPB41L4B, NEK8, FAAP20, CCDC85C, H2AC25, ITGB8, FCHO2, CYB5D2, TAF3, PRKAB2, CCDC136, SGSM3, PSTK, C17orf113, HEMK1, PLK3, NCK2, RBM6, ENDOG, TOMM5, IDI1, GLI1,
DNER, H2BC4, RAB1B, PLCD3, GSTO1, UBE2W, FHIP1B, LAMTOR2, C18orf54, CCDC85A, CEP83, WNT3A, ETF1, VPS11, CREBRF, MET, RPL17, HMGN1, FDFT1, CFL2, TECPR1, MIF, MAP2K2, AP3S1, GOLGA5,
VPS37D, FFAR4, SPCS1, STRAP, HACL1, WRN, MSLN, ACAA1, CCNJL, FOXH1, TFEB, NQO1, RAP1A, CEP104, SLC35H1, GRAMD1C, GMPPB, TRAV13-1, MINDY1, KLRK1, PTRH2, DISC1, DOK1, CEBPG, ATPAF2,
CEMIP, TSSK6, RNASEH1, MSRA, CEP63, CELF4, C1orf21, PYCR1, PURG, UCP2, TMEM121, ZNF420, TACC3, VPS51, KEAP1, SEC11C, TM4SF1, WDR18, ZFYVE19, TTC16, ATXN2, PAIP1, CHAT, MINDY3, SEPHS1,
PGM2L1, CFAP36, UBA1, ZBTB46, MON2, PI4KA, MCAT, CCDC24, USP38, PGBD4, HOXA9, TRMT10B, CDIPT, NDST2, TMEM92, CCDC160, ZNF286A, SH3PXD2B, UBQLN4, DHRS7, KDM1A, CPAMD8, RUMY2, SNAP29, YJU2,
SEC22B, ADGRF2P, FLYWCH2, ABHD1, BOC, SHOC1, TMEM132B, ZBTB8B, PISD, LRGUK, ZBBX, REEP4, ZNF674, CPEB1, ZNF503, STK24, BRCC3, BCAS4, TNFRSF12A, SGK3, ZFAND1, DDX23, UGGT1, NDUFA8, IFNGR1,
PBK, CA9, MCMDC2, PKIA, ZNF331, SCN3A, GRPEL1, STRBP, MGST2, SLC25A42, OTUD6B, MTFR2, ULK3, FCGRT, NUDT12, PDLIM2, MRPL45, PHLDA1, ZNF302, PLXNB3, NUP58, AP3B1, POLE, KRT16, LRRC8E,
DOCK4, IFT25, EPAS1, RHBDF1, AURKAIP1, AFG2A, CHEK1, MYO9B, PRPF40B, ZDHHC14, B4GALT5, PPP3CB, RP9, RIDA, TXLNG, PEA15, RFXAP, UBC, PPP2R2A, DCAF8, EMX1, ELOC, IFT52, TFG, AKR1B1,
MVK, GLCCI1, ARPC1A, HNRNPH2, DISP2, RPL9, TAGLN2, DARS1, CAMK2N2, CGB1, RAB15, HS3ST4, ZNF664, OAS3, GOLM2, TTLL6, GTF3C5, SORCS1, MOSPD2, ZNF30, RNF151, METAP1D, NOL4L, CCNA2, UFSP2,
RAP2B, CNN2, PON2, PRPS2, PRR3, HNRNPR, GIPC2, ZNF214, AP4B1, DALRD3, ENPP1, PARL, MIR9-1HG, CAPN15, TMEM120A, HIVEP1, PTTG1IP, STX7, TRIM21, FGF19, CRPPA, ASCC1, RPL3, SLC35B4, SDC4,
TMEM248, ATL1, LRRC47, TMEM183A, DYNC1LI2, AP1S1, DCBLD1, PEX5, DNAJB4, CEACAM5, EIF2B2, CREBZF, FN1, WDR24, ELOA, CWC22, GREB1L, B4GALT3, ABL1, SMPD1, ZNF562, LAS1L, TFAP2A, CHAF1B, CTPS1
